autosomal dominant isolated ectopia lentis 1
Homo sapiens, Rat Genome Database disease ontology annotations

An isolated ectopia lentis that has material basis in heterozygous mutation in the FBN1 gene on chromosome 15q21.

Identifier: DOID:0111150
Synonyms: autosomal dominant isolated ectopia lentis; ECTOL1
Parent terms: is a autosomal dominant disease; is a isolated ectopia lentis
Evidence codes: IAGP association of genotype and phenotype

Genes annotated directly (1):
- FBN1 (fibrillin 1): IAGP from ClinVar; IAGP from OMIM; IAGP from ClinVar PMID:10189222; 39 more
